GO term: dinucleotide repeat insertion binding
Species: Macaca mulatta
Database: Gene Ontology annotations
Description: Binding to a double-stranded DNA region containing a dinucleotide repeat insertion or a deletion resulting in unpaired dinucleotide repeats.
Identifier: GO:0032181
Parent terms: is a dinucleotide insertion or deletion binding
Aspect: molecular function
Evidence codes: IEA electronic annotation

Genes annotated directly (2):
- MSH2 (mutS homolog 2): contributes to, IEA
- MSH3 (mutS homolog 3): contributes to, IEA
